VPS13D (Homo sapiens): relations recorded in curated interaction databases

VPS13D interacts with AGRN (BioGRID) [PMID 29872149]; AIFM1 (BioGRID) [PMID 34079125]; AKAP1 (BioGRID) [PMID 34079125]; BAG2 (BioGRID) [PMID 33961781]; CALM1 (BioGRID) [PMID 33961781]; CALM2 (BioGRID) [PMID 33961781]; CALM3 (BioGRID) [PMID 33961781]; CLEC16A (BioGRID) [PMID 36538041]; ESR1 (IntAct/BioGRID) [PMID 21182205]; EXD2 (BioGRID) [PMID 32877691]; FIS1 (BioGRID) [PMID 32877691]; FKBP8 (BioGRID) [PMID 32877691]; GBA1 (BioGRID) [PMID 34644545]; GSK3A (BioGRID) [PMID 36779422]; GSK3B (IntAct/BioGRID) [PMID 29568061, 36779422]; MADD (IntAct/BioGRID/HPRD) [PMID 12421765]; MARCHF5 (BioGRID) [PMID 32877691]; MAVS (BioGRID) [PMID 32877691]; MFN2 (BioGRID) [PMID 32877691]; MGST3 (IntAct/BioGRID) [PMID 29568061]; MTCH1 (BioGRID) [PMID 32877691]; MTCH2 (BioGRID) [PMID 32877691]; MTX2 (BioGRID) [PMID 32877691]; NIPAL1 (BioGRID) [PMID 33961781]; NUP155 (BioGRID) [PMID 34079125].
VPS13D interacts with OCIAD1 (BioGRID) [PMID 32877691]; P4HA2 (IntAct/BioGRID) [PMID 30021884]; PEX14 (BioGRID) [PMID 34079125]; PEX3 (BioGRID) [PMID 34079125]; PLEKHA4 (BioGRID) [PMID 31091453]; PLGRKT (IntAct) [PMID 29568061]; PPP2R1A (BioGRID) [PMID 26344197]; PSMC1 (BioGRID) [PMID 26344197]; PSMD14 (BioGRID) [PMID 30745168]; PTPN1 (BioGRID) [PMID 32877691]; PTRH2 (BioGRID) [PMID 29568061]; PXMP2 (BioGRID) [PMID 34079125]; RAB3B (BioGRID) [PMID 34079125]; RAB4A (BioGRID) [PMID 34079125]; RAB7A (BioGRID) [PMID 34432599]; RAB9A (BioGRID) [PMID 34079125]; RAC2 (BioGRID) [PMID 31871319]; RHOA (BioGRID) [PMID 31871319]; RHOH (BioGRID) [PMID 31871319]; RHOT2 (BioGRID) [PMID 32877691]; RMDN3 (BioGRID) [PMID 32877691]; SFN (IntAct) [PMID 36931259]; SLC25A46 (BioGRID) [PMID 32877691]; SPDL1 (BioGRID) [PMID 30258100]; TMEM31 (BioGRID) [PMID 33961781].
VPS13D interacts with TOMM20 (IntAct/BioGRID) [PMID 29568061]; TOMM22 (IntAct/BioGRID) [PMID 29568061]; TSG101 (BioGRID) [PMID 33623047]; VCP (BioGRID) [PMID 34133214]; VIRMA (BioGRID) [PMID 29507755]; YWHAB (IntAct/BioGRID) [PMID 28514442, 33961781, 36931259]; YWHAG (IntAct/BioGRID) [PMID 28514442, 33961781, 36931259]; YWHAH (IntAct/BioGRID) [PMID 28514442, 33961781, 36931259]; YWHAQ (IntAct/BioGRID) [PMID 28514442, 33961781, 36931259]; YWHAZ (IntAct/BioGRID) [PMID 28514442, 33961781, 36931259]; ZFPL1 (BioGRID) [PMID 34079125].